# PMC8060460 F1

Organism: Homo sapiens
Source: Enrichr library PFOCR Pathways 2023
Set type: genes read from a pathway figure of a published paper
Resource: https://pfocr.wikipathways.org/

Genes (9):
- E2F1 (E2F transcription factor 1)
- EGFR (epidermal growth factor receptor)
- MDM2 (MDM2 proto-oncogene)
- NAE1 (NEDD8 activating enzyme E1 subunit 1)
- PTEN (phosphatase and tensin homolog)
- SMURF1 (SMAD specific E3 ubiquitin protein ligase 1)
- TGFBI (transforming growth factor beta induced)
- UBA3 (ubiquitin like modifier activating enzyme 3)
- UBE2F (ubiquitin conjugating enzyme E2 F (putative))

Study: PMC8060460
